Organism: Homo sapiens
Source: TISSUES (Jensen lab), knowledge channel; confidence from 1 to 5
Aspect: BrendaTissueOBO

Genes annotated directly: confidence 4, UniProtKB-RC (280):
ABCB5, ABCC3, ABCE1, ADGRE5, ADGRG1, AHCY, AK2, ALAS1, ALDH1L1, ALDH9A1, ALDOA, ANXA13, ANXA2, ANXA3, ANXA7, ASMTL, ASPM, ASS1, ATAD3A, ATIC, ATP5F1A, ATP7A, ATP8B1, ATXN2L, AXL,
B3GALT1, B3GALT5, B7Z8C9_HUMAN, BCL2L1, BCLAF1, BRAF, BTF3, CACYBP, CAD, CALR, CAMLG, CAPRIN1, CARS2, CASK, CBX8, CCKBR, CCT7, CD44, CDC20, CDC25C, CDH17, CDK5RAP3, CDX1, CDX2, CEACAM1,
CFLAR, CHEK2, CHORDC1, CKB, CLCN3, CLDN7, CLIC5, CLNS1A, CMPK1, CNDP2, COL3A1, COPZ1, CTNNA1, CTNNB1, CTSZ, CUL3, CWC27, CXCL17, DCAF8, DDOST, DEAF1, DNAAF5, DSG2, DUSP18, DYRK1B,
E2F4, E2F5, EEF1A1, EEF1D, EI24, EIF3E, EIF3K, EIF6, ENC1, ENO1, ENTR1, EPCAM, EREG, EWSR1, FAM110B, FERMT1, FERMT2, FGFR3, FKBP2, FOXH1, FOXM1, FTH1, FURIN, G3BP1, G3BP2,
GADD45A, GADD45B, GADD45G, GADD45GIP1, GALNT10, GAPDH, GLS, GNB3, GOLGA2, GOSR1, GPA33, GPRC5A, GSTP1, GTF2I, GUCY2C, HAUS5, HDAC5, HMOX2, HNRNPA0, HNRNPDL, HNRNPF, HSP90AB1, HSPA5, HSPA8, HSPA9,
HSPD1, HSPH1, IFT38, IGF2BP2, IL37, INO80B, IQCB1, IQGAP1, ISX, ITPA, JAK1, KCTD5, KIF18A, KRAS, KRT18, KRT7, KRT8, LARP1, LARP4, LGALS4, LGALS8, LITAF, LPAR2, LRPPRC, LRRC66,
MACC1, MAP2K2, MAP4, MBNL2, MCM2, MDM4, MIS18BP1, MRPL49, MTDH, MYH14, MYO10, NAPEPLD, NCF2, NDUFB9, NEMF, NIP7, NOS2, NOTUM, NOXA1, NPM1, NR4A1, OCLN, OTUD4, P4HB, PABPC1,
PARP1, PDE5A, PDGFRA, PDIA3, PEX19, PGK1, PHB2, PHC2, PKP3, PLEKHM1, PPP1CA, PPP1CB, PPP1CC, PPP6R3, PRDX2, PRPS1, PRRC2B, PRRC2C, PSMB6, PTBP1, PTGES, PTK7, PTOV1, PYCR1, PYCR2,
PYGB, Q2LD45_HUMAN, QDPR, RAB19, RAB21, RAB22A, RAB23, RAN, RAP1B, REG4, RMC1, RNASEL, RNF43, RNGTT, RPL13, RPL24, RPL3, RPL9, RPRD1A, RPS15A, RPS20, RPS29, RPS3, RPS6, RPS8,
RTEL1, RUVBL1, RUVBL2, SDCCAG8, SEL1L3, SLC11A2, SLC25A3, SLC35A3, SLC39A10, SMAD2, SMAD3, SMU1, SND1, SNRPA1, SRP14, SRRM1, SRRM2, SRSF1, SSR2, ST3GAL4, STARD10, STUB1, SULT1A1, SUMO1, SYMPK,
TDRD6, TGM2, THRAP3, TP53I11, TP53I3, TPI1, TPM3, TSHZ1, TSPAN8, TYMS, U2AF1L4, U2AF2, UBE2K, UBE2S, UBE2V1, UBE2V2, UBXN11, UMPS, USH1C, VIRMA, VTA1, WARS1, WDR77, WSB2, WWOX,
YWHAB, YWHAG, ZG16, ZMYND11, ZNF468

Term: gastrointestinal cancer cell
Identifier: BTO:0001533
Child terms with annotated genes: colonic cancer cell (280)
